Organism: Homo sapiens
Source: Enrichr library Elsevier Pathway Collection
Set type: genes taking part in a curated pathway
Resource: http://www.transgene.ru/disease-pathways/

Genes (23):
- RAF1 (Raf-1 proto-oncogene, serine/threonine kinase)
- PTGER4 (prostaglandin E receptor 4)
- GNAI1 (G protein subunit alpha i1)
- GNAI2 (G protein subunit alpha i2)
- ITPR1 (inositol 1,4,5-trisphosphate receptor type 1)
- LTB4R (leukotriene B4 receptor)
- LTB4R2 (leukotriene B4 receptor 2)
- PLCB1 (phospholipase C beta 1)
- MAPK3 (mitogen-activated protein kinase 3)
- CYSLTR2 (cysteinyl leukotriene receptor 2)
- GNAS (GNAS complex locus)
- MAPK1 (mitogen-activated protein kinase 1)
- MAP2K2 (mitogen-activated protein kinase kinase 2)
- GNA15 (G protein subunit alpha 15)
- SRC (SRC proto-oncogene, non-receptor tyrosine kinase)
- PDPK1 (3-phosphoinositide dependent protein kinase 1)
- GNAI3 (G protein subunit alpha i3)
- CYSLTR1 (cysteinyl leukotriene receptor 1)
- MAP2K1 (mitogen-activated protein kinase kinase 1)
- PTGDR2 (prostaglandin D2 receptor 2)
- AKT1 (AKT serine/threonine kinase 1)
- NFKBIA (NFKB inhibitor alpha)
- PRKCE (protein kinase C epsilon)

Set: Eicosanoids in Myeloid Cell Activation
